Organism: Mus musculus
Source: miEAA, miRPathDB GO Biological process mature

microRNAs (5):
- mmu-miR-151-3p
- mmu-miR-1a-3p
- mmu-miR-206-3p
- mmu-miR-378b
- mmu-miR-463-3p

microRNA set: cellular response to peptide
